CTCF A549 HG19 (part 1 of 2)
Homo sapiens, ChEA3, ENCODE ChIP-seq library

Content: genes bound by the factor in one ENCODE ChIP-seq experiment

Putative targets (4789):
AAAS, AADAT, AAGAB, AAK1, AAMP, AANAT, AARS2, AATF, ABCA15P, ABCA17P, ABCA2, ABCA3, ABCB10, ABCB7, ABCB8, ABCC10, ABCC3, ABCC5, ABCD1, ABCD2, ABCD4, ABCE1, ABHD1, ABHD12, ABHD14A,
ABHD14A-ACY1, ABHD14B, ABHD15, ABHD5, ABHD8, ABI1, ABL1, ABLIM3, ABR, ABT1, ABTB2, ABTB3, ACAD10, ACADL, ACBD4, ACBD5, ACBD6, ACBD7, ACCS, ACER2, ACER3, ACHE, ACKR3, ACO1, ACOT11,
ACOT13, ACP2, ACSL1, ACSL4, ACSL6, ACSM1, ACSS2, ACTA2, ACTB, ACTL8, ACTR1A, ACTR1B, ACTR6, ACTRT3, ACVR1C, ACY1, ACYP2, ADAM10, ADAM15, ADAM17, ADAM19, ADAM22, ADAMTS1, ADAMTS17, ADAMTS19,
ADAMTS7, ADAMTSL2, ADAMTSL5, ADAP1, ADAR, ADCK2, ADCK5, ADCY5, ADCYAP1, ADCYAP1R1, ADD2, ADGRF3, ADGRG2, ADGRG3, ADGRG6, ADM, ADNP, ADORA2B, ADPGK, ADPRS, ADRA1B, ADRA1D, ADRA2A, ADRA2B, ADRB2,
ADRM1, ADSS1, ADSS2, AEN, AFAP1L2, AFDN, AFF1, AFG3L1P, AFMID, AFTPH, AGAP11, AGAP2, AGAP2-AS1, AGAP3, AGBL3, AGFG1, AGMO, AGO1, AGO2, AGPAT5, AGTRAP, AHCY, AHCYL1, AHI1, AHI1-DT,
AIF1L, AIFM1, AIPL1, AJUBA, AK5, AK9, AKAP1, AKAP12, AKAP7, AKAP8L, AKAP9, AKR1B1, AKR1C2, ALAD, ALCAM, ALDH1A2, ALDH3A2, ALDH5A1, ALDH6A1, ALDH7A1, ALG10, ALG10B, ALG13, ALG1L1P, ALG3,
ALG5, ALKAL1, ALKBH1, ALKBH2, ALKBH3, ALKBH4, ALKBH5, ALOX12P2, ALOXE3, ALPL, ALX4, AMDHD1, AMFR, AMIGO3, AMMECR1L, AMZ2P1, ANAPC2, ANAPC7, ANK3, ANKFY1, ANKH, ANKIB1, ANKLE2, ANKMY1, ANKRD10,
ANKRD13B, ANKRD13C, ANKRD13C-DT, ANKRD13D, ANKRD18A, ANKRD18DP, ANKRD2, ANKRD20A1, ANKRD20A11P, ANKRD20A2P, ANKRD20A3P, ANKRD20A4P, ANKRD20A5P, ANKRD20A8P, ANKRD31, ANKRD36, ANKRD36B, ANKRD39, ANKRD44, ANKRD45, ANKRD46, ANKRD52, ANKRD53, ANKRD6, ANKRD63,
ANKS6, ANO3, ANO5, ANO6, ANP32B, ANP32E, ANTXR1, ANXA2P2, ANXA5, ANXA7, AOC2, AOX1, AP1S3, AP2A2, AP3M2, AP3S1, AP4B1, AP4E1, AP5M1, APAF1, APBA1, APBA3, APBB1, APBB2, APC,
APEX2, API5, APLN, APOA5, APOB, APOBEC3C, APOL1, APOL2, APOO, APP, APRT, AQP11, AQP3, AQP7, AQP7P1, AQP7P3, AQR, ARAP2, ARB2A, ARCN1, AREG, AREL1, ARF4, ARF5, ARF6,
ARFGAP2, ARFGEF2, ARFIP1, ARFRP1, ARG2, ARHGAP22, ARHGAP24, ARHGAP26, ARHGAP27, ARHGAP33, ARHGAP40, ARHGAP42, ARHGDIA, ARHGEF16, ARHGEF2, ARHGEF28, ARHGEF37, ARID2, ARID5B, ARIH1, ARL2, ARL2-SNX15, ARL2BP, ARL4A, ARL6,
ARL6IP1, ARL8B, ARMC10, ARMC12, ARMC5, ARMCX6, ARPC3, ARRB2, ARRDC3, ARSA, ARSG, ARSI, ARSK, ART1, ARTN, ARV1, ASAH1, ASAP2, ASAP3, ASB6, ASB8, ASF1A, ASF1B, ASNS, ASNSD1,
ASTL, ATAD1, ATAD2B, ATF7IP, ATG12, ATG13, ATG16L1, ATG5, ATG7, ATG9A, ATL1, ATL2, ATL3, ATM, ATMIN, ATN1, ATOSA, ATOSB, ATOX1, ATP10D, ATP13A1, ATP1B3, ATP2B4, ATP5MC2, ATP5ME,
ATP5PO, ATP6V0B, ATP6V0CP3, ATP6V0D1, ATP6V0E2, ATP6V1D, ATP6V1F, ATP6V1G2, ATP7A, ATP8B3, ATP9B, ATPAF2, ATR, ATXN1, ATXN3, ATXN7L1, ATXN7L3B, AURKAIP1, AVPR1A, AXDND1, AXIN1, AZGP1P1, AZIN1, B3GALNT2, B3GALT2,
B3GAT2, B3GLCT, B4GALNT1, B4GALNT2, B4GALT1, B4GALT3, B4GALT4, B9D2, BACE1, BACE2, BACH2, BAD, BAG1, BAIAP2, BAIAP2L1, BAK1, BAMBI, BANF1, BANK1, BARX2, BATF2, BATF3, BAX, BAZ2A, BBS10,
BBS12, BBS2, BBS5, BBS9, BCAM, BCAP31, BCAR3, BCAS4, BCAT2, BCKDHA, BCL11B, BCL2L1, BCL2L12, BCL2L13, BCL2L14, BCL6B, BCL7C, BCO2, BCORP1, BCR, BCRP2, BCS1L, BDH2, BECN1, BEND3,
BEND6, BEX3, BHLHE40, BICD1, BICD2, BICDL3P, BICRA, BIRC2, BIRC3, BIRC7, BLCAP, BLM, BLOC1S5, BLOC1S5-TXNDC5, BLTP3A, BLVRB, BMP1, BMP2, BMP2K, BMP4, BMP6, BMPER, BMPR2, BMS1P1, BNC2,
BNIP1, BNIP2, BNIP3L, BOD1, BOD1L1, BOLA2, BOLA2B, BOLA3, BOLA3-DT, BOLL, BORCS5, BPGM, BPI, BPTF, BRAF, BRAT1, BRCA2, BRD10, BRD7, BRF2, BRIX1, BRK1, BRMS1, BRPF3, BRWD1,
BRWD3, BSCL2, BTBD1, BTBD17, BTBD18, BTBD7, BTC, BTD, BTN2A1, BUB3, BUD31, BYSL, BZW1, C1GALT1, C1QBP, C1QL2, C1QL4, C1QTNF1, C1R, C1RL, C1RL-AS1, C1S, C2CD3, C2CD4A, C2CD4B,
C2CD5, C5AR1, C8G, CA11, CA13, CA2, CA5B, CAB39, CAB39L, CABP1, CACNA2D1, CACNB3, CACNG7, CACYBP, CAD, CADM1, CALB2, CALCOCO2, CALHM5, CALM1, CALM2, CAMK1D, CAMK2D, CAMK4, CAMKMT,
CAMLG, CAMTA2, CAPN1, CAPN5, CAPN7, CAPRIN2, CARD8, CARM1, CARMIL1, CARMIL2, CASD1, CASK, CASKIN2, CASP10, CASP2, CASP3, CASP6, CASP7, CASP8, CASTOR3P, CATSPER4, CATSPERD, CATSPERG, CAV1, CBL,
CBLC, CBLL1, CBLN2, CBR4, CBS, CBX4, CCBE1, CCDC106, CCDC107, CCDC110, CCDC124, CCDC127, CCDC142, CCDC144A, CCDC144BP, CCDC144CP, CCDC144NL, CCDC149, CCDC163, CCDC59, CCDC6, CCDC63, CCDC69, CCDC7, CCDC71L,
CCDC73, CCDC74A, CCDC74B, CCDC77, CCDC83, CCDC85A, CCDC85B, CCDC87, CCDC88A, CCDC88C, CCDC90B, CCL23, CCN1, CCN2, CCN3, CCNB1, CCND1, CCNI2, CCNJ, CCNL2, CCNT1, CCPG1, CCR1, CCR10, CCS,
CCT2, CCT6B, CCZ1, CCZ1B, CD164, CD24, CD274, CD2BP2, CD300LG, CD44, CD58, CD68, CD80, CD8A, CD99P1, CDADC1, CDAN1, CDC123, CDC14B, CDC20, CDC20B, CDC25B, CDC26, CDC27, CDC37,
CDC37L1, CDC42BPA, CDC42BPG, CDC42EP2, CDC42EP4, CDC42SE1, CDC50A, CDC50B, CDC73, CDCA7, CDCA8, CDH1, CDH2, CDH23, CDH24, CDH9, CDHR2, CDIPT, CDK11A, CDK11B, CDK14, CDK17, CDK20, CDK2AP1, CDK3,
CDK5RAP1, CDK5RAP3, CDK9, CDKL4, CDKL5, CDKN1C, CDKN2AIP, CDKN3, CDS2, CEACAM1, CEACAM5, CEACAM8, CEBPA, CEBPB, CEBPD, CEBPZ, CELA1, CELF1, CELF5, CEMIP, CEMIP2, CENPA, CENPB, CENPBD1P, CENPL,
CENPO, CENPS, CENPS-CORT, CENPV, CEP104, CEP120, CEP135, CEP162, CEP192, CEP57L1, CEP63, CEP70, CEP83, CEP85, CEP89, CERCAM, CERK, CERS1, CES3, CETN4P, CFAP184, CFAP263, CFAP36, CFAP52, CFAP58,
CFL1P1, CFLAR-AS1, CGB1, CGB2, CGGBP1, CGRRF1, CHAC2, CHAMP1, CHCHD10, CHCHD5, CHCHD6, CHD1L, CHD2, CHD8, CHD9, CHDH, CHEK2, CHGB, CHMP1B, CHMP4A, CHMP4C, CHMP5, CHMP6, CHORDC1, CHP1,
CHRFAM7A, CHRNA7, CHRNE, CHST11, CHST13, CHST7, CHSY1, CIAO2B, CIAO3, CIB1, CIB2, CIBAR1, CIBAR1-DT, CILK1, CILP, CIP2A, CIRSR, CISD3, CISH, CITED2, CITED4, CIZ1, CKAP2, CLCF1, CLCN3,
CLDN1, CLDN6, CLEC12B, CLEC18C, CLGN, CLIP1, CLNS1A, CLOCK, CLPB, CLSTN2, CLTA, CLTB, CLTC, CLU, CLUHP3, CLUL1, CLYBL, CMC1, CMPK1, CMPK2, CMTM3, CMTM4, CMTR2, CNEP1R1, CNIH1,
CNNM1, CNNM2, CNNM3, CNNM4, CNOT10, CNOT2, CNOT7, CNPY1, CNPY2, CNR1, CNTN5, CNTNAP3, CNTNAP3B, COA5, COBLL1, COCH, COG2, COG3, COG8, COIL, COL12A1, COL13A1, COL14A1, COL1A1, COL1A2,
COL21A1, COL22A1, COL23A1, COL27A1, COL6A2, COL6A4P1, COL8A2, COMMD1, COMMD2, COMMD9, COMTD1, COPE, COPS4, COPS7A, COPS7B, COPS8, COPZ1, COPZ2, COQ10A, COQ10B, COQ2, CORO1C, CORO2A, CORO2B, COX15,
COX6C, COX7B, COX8C, COXFA4L2, CPE, CPEB1, CPEB3, CPNE2, CPNE4, CPNE7, CPS1-IT1, CPSF1, CPSF3, CR2, CRABP2, CRACR2A, CRAT, CRB2, CRBN, CREB1, CREB3, CREB3L2, CREB3L4, CREB5, CREBBP,
CREBL2, CREBZF, CREG2, CRELD1, CREM, CRIP1, CRIP3, CRK, CRKL, CRLF3, CRPPA, CRYBB2P1, CRYZ, CSDE1, CSH1, CSH2, CSHL1, CSK, CSMD3, CSNK1A1, CSNK1G1, CSNK1G2, CSNK2A2, CSPP1, CSRP2,
CST9, CSTF2, CSTF3, CT45A1, CT45A2, CT45A3, CT45A5, CT45A6, CT62, CTBP2, CTCF, CTDNEP1, CTDSPL2, CTH, CTHRC1, CTNNA2, CTNND2, CTPS1, CTR9, CTSC, CTSD, CTSH, CTSL, CTSO, CTXN1,
CUL4A, CUL5, CUTC, CUX1, CXADR, CXCL1, CXCL2, CXCL3, CXCL5, CXXC4, CYB561, CYB561D1, CYB5D1, CYB5R3, CYB5R4, CYFIP2, CYP1B1, CYP20A1, CYP24A1, CYP26A1, CYP26B1, CYP2R1, CYP2S1, CYP4V2, CYP51A1,
CYP7B1, CYRIB, CYS1, D2HGDH, DAB2, DACT1, DACT3, DAD1, DAGLA, DALRD3, DAPK1, DAPK2, DAPK3, DARS2, DAZAP2, DBIL5P, DBNDD1, DCAF10, DCAF16, DCAF17, DCC, DCDC1, DCHS2, DCLRE1B, DCTD,
DCTN1, DCTN4, DCTPP1, DCXR, DDAH2, DDHD2, DDIT4, DDOST, DDRGK1, DDTL, DDX1, DDX11L10, DDX11L2, DDX17, DDX18, DDX20, DDX21, DDX46, DDX47, DDX52, DDX55, DDX6, DDX60, DDX60L, DEAF1,
DECR1, DECR2, DEDD2, DEF6, DEF8, DEFB1, DEFB123, DEK, DENND1C, DENND3, DENND4B, DENND5A, DENND6B, DENR, DEPDC1B, DEPTOR, DESI2, DET1, DFFB, DGAT1, DGAT2, DGCR6, DGKA, DHFR, DHRS11,
DHRS13, DHRS3, DHRS4, DHRS4L1, DHRS7, DHTKD1, DHX34, DHX8, DIAPH1, DIMT1, DIP2B, DIPK1A, DIRAS2, DIRC3, DISP3, DKK1, DKKL1, DLG4, DLG5, DLGAP1-AS1, DLL3, DLX3, DMAC2, DMAC2L, DMAP1,
DMRT2, DMRT3, DMRTA1, DMTN, DNAAF2, DNAH11, DNAH14, DNAH6, DNAH7, DNAJB12, DNAJB2, DNAJB9, DNAJC1, DNAJC11, DNAJC12, DNAJC22, DNAJC24, DNAJC25, DNAJC25-GNG10, DNAJC27, DNAJC27-AS1, DNAJC9, DNASE2, DNLZ, DNM1,
DNM2, DNMBP, DNMBP-AS1, DNMT3A, DNMT3B, DNPEP, DNTTIP2, DOC2GP, DOCK3, DOCK4, DOCK5, DOCK6, DOCK8, DOK1, DONSON, DOP1A, DPAGT1, DPEP3, DPH1, DPH2, DPH6, DPH7, DPP8, DPY19L1, DPY19L4,
DPYSL3, DRAM1, DRC1, DRC2, DRC4, DRD1, DRD3, DRG2, DSEL, DSN1, DSTYK, DTD1, DTL, DTWD1, DTWD2, DTX4, DUSP1, DUSP11, DUSP12, DUSP13B, DUSP14, DUSP18, DUSP23, DUSP26, DUSP3,
DUSP4, DUSP6, DUSP7, DUT, DVL1, DYNC1I1, DYNC1LI2, DYNC2H1, DYNC2I2, DYNLL1, DYNLT2, DYNLT2B, DYNLT3, DYRK3, DZIP3, EAF1, EAF2, EARS2, ECD, ECE2, ECH1, ECHDC2, ECI1, EDAR, EDC4,
EDEM2, EDN1, EDN2, EEA1, EEF1A1, EEF1A2, EEF1AKMT2, EEF1G, EEF2, EEF2K, EEIG2, EFCAB10, EFHD1, EFNA4, EFNA5, EFNB1, EFR3B, EGLN2, EGR2, EHD1, EHD2, EHD3, EHD4, EI24, EID2,
EID2B, EIF1, EIF1B, EIF1B-AS1, EIF2B2, EIF2B4, EIF2B5, EIF2D, EIF2S1, EIF2S3, EIF3C, EIF3D, EIF3F, EIF3G, EIF3K, EIF4A3, EIF4E1B, EIF4E2, EIF4EBP3, EIF4G2, EIF5B, ELAC2, ELAPOR2, ELAVL4, ELF3,
ELF5, ELK4, ELL2, ELL3, ELMO1, ELMO3, ELMOD1, ELMOD2, ELOVL1, ELOVL2, ELOVL7, EMC9, EME2, EMID1, EML1, EML3, EML5, EMP2, ENC1, ENDOD1, ENDOG, ENOPH1, ENOSF1, ENOX1, ENPP4,
ENTPD4, ENTPD6, ENTPD7, EOMES, EP300, EP400, EPB41L4A-AS1, EPB41L4A-DT, EPB41L4B, EPC1, EPDR1, EPHA1, EPHB1, EPHB3, EPHB4, EPHB6, EPHX4, EPM2A, EPN2, EPO, EPRS1, EPS8, ERAL1, ERAP1, ERBB2,
ERBB3, ERBIN, ERCC4, ERCC5, ERCC6, ERGIC1, ERGIC2, ERGIC3, ERH, ERI1, ERI2, ERICH6, ERLIN2, ERMN, ERMP1, ERO1A, ERO1B, ERP29, ESAM, ESCO1, ESD, ESPL1, ESRRA, ESS2, ESYT1,
ESYT2, ETFDH, ETNK1, ETS2, ETV1, EVPLL, EXD1, EXD2, EXD3, EXO1, EXOC5, EXOC8, EXOG, EXOSC1, EXOSC3, EXOSC4, EXOSC6, EXPH5, EXT2, EXTL3, EYA4, EZR, F2R, F2RL1, F5,
F8A1, F8A2, F8A3, FA2H, FAABTP, FAAH2, FABP5, FADS1, FADS2, FADS3, FAF1, FAF2, FAHD2A, FAM107A, FAM111A, FAM114A2, FAM124A, FAM131C, FAM133B, FAM13A, FAM149B1, FAM151B, FAM156A, FAM161B, FAM162A,
FAM167A, FAM167B, FAM171A1, FAM171A2, FAM171B, FAM184A, FAM193B, FAM199X, FAM201A, FAM215A, FAM224A, FAM224B, FAM225A, FAM225B, FAM226A, FAM226B, FAM234A, FAM234B, FAM24B, FAM32A, FAM3C, FAM43A, FAM47E-STBD1, FAM50B, FAM53B,
FAM66A, FAM66B, FAM66C, FAM66D, FAM66E, FAM76A, FAM78B, FAM89B, FAM8A1, FANCA, FANCF, FANCG, FANCI, FANCL, FAR1, FARP1, FASN, FASTKD4, FASTKD5, FAT4, FBF1, FBLN1, FBXL13, FBXL21P, FBXL6,
FBXL7, FBXL8, FBXO16, FBXO17, FBXO33, FBXO34, FBXO4, FBXO42, FBXO43, FBXO46, FBXO47, FBXO6, FBXO7, FBXW5, FCF1, FCHO2, FCHSD2, FCSK, FDX1, FDXACB1, FEM1A, FEM1B, FEN1, FGD6, FGF14-IT1,
FGF18, FGF19, FGF3, FGF8, FGF9, FGFBP2, FGFBP3, FGFR1, FGFR4, FHIP2A, FHIP2B, FHOD3, FIBCD1, FIBP, FIG4, FIGLA, FIS1, FITM2, FKBP10, FKBP1A, FKBP1A-SDCBP2, FKBP3, FKBP7, FLNA, FLNB,
FLOT2, FLRT3, FLT3LG, FLT4, FLVCR2, FMNL2, FMNL3, FMO4, FMO5, FNDC1, FNDC3A, FNDC5, FNTB, FOSL2, FOXA1, FOXA2, FOXA3, FOXD2, FOXE1, FOXL2, FOXM1, FOXN2, FOXO1, FOXS1, FPGS,
FRA10AC1, FRG1, FRG1BP, FRMD3, FRMD4B, FRMD5, FRMD6-AS1, FRS2, FRS3, FRY, FRYL, FSBP, FSCN1, FSD1L, FTCDNL1, FTO, FTSJ3, FUBP1, FUCA1, FUCA2, FUNDC1, FUS, FUT4, FUZ, FXN,
FXR1, FXR2, FXYD3, FXYD5, FXYD7, FYN, FYTTD1, FZD1, FZD3, FZD4, FZD5, FZD8, G2E3, G3BP1, G6PC3, GAA, GAB1, GAB2, GABPA, GABPB2, GABRA5, GABRE, GAD1, GADL1, GAL3ST4,
GALK1, GALNS, GALNT10, GALNT11, GALNT12, GALNT13, GALNT14, GALNT16, GALNT18, GALNT4, GALNTL6, GALR2, GALT, GAMT, GAPVD1, GAREM1, GARIN1A, GARS1, GAS2L1, GASK1B, GATA6, GATAD1, GATAD2B, GATB, GATC,
GBA1, GBA1LP, GBE1, GBX1, GBX2, GCH1, GCHFR, GCLC, GCLM, GCOM1, GDE1, GDF1, GDF15, GDF5, GDF6, GDF7, GDI2, GDPD1, GDPD2, GDPD3, GDPD5, GEM, GEMIN4, GEMIN7, GFER,
GFI1B, GFM1, GFM2, GFOD2, GFRA1, GGACT, GGCT, GGCX, GGNBP1, GGT7, GH1, GH2, GHITM, GHR, GINS1, GINS4, GIPC3, GJC3, GK5, GLB1L3, GLE1, GLI1, GLIPR1, GLIPR1L1, GLIPR1L2,
GLIS3, GLOD4, GLOD5, GLRA2, GLTP, GLTPD2, GLUD1, GLUD2, GMDS, GMFB, GMIP, GMPS, GNAI1, GNAS, GNAS-AS1, GNB1L, GNB5, GNG11, GNMT, GNPDA1, GNPDA2, GNPTAB, GOLM1, GOLM2, GOLPH3,
GOLPH3L, GOLT1A, GORAB, GORASP2, GOSR1, GOT2, GP1BB, GPAM, GPAT2, GPAT4, GPATCH2, GPATCH4, GPBP1, GPCPD1, GPER1, GPI, GPKOW, GPN3, GPR107, GPR108, GPR142, GPR156, GPR160, GPR176, GPR3,
GPR37, GPR37L1, GPR39, GPR63, GPRC5A, GPRC5B, GPRIN1, GPRIN2, GPSM2, GPX8, GRAMD1C, GRB2, GREB1L, GRIK4, GRIN2A, GRIN2C, GRIN3A, GRIN3B, GRK2, GRK4, GRK5, GRM1, GRN, GRPEL2, GRPR,
GRWD1, GSC, GSE1, GSG1L, GSPT1, GSS, GSTA1, GSTA4, GSTCD, GSTM4, GSTP1, GSTZ1, GTF2E2, GTF2F1, GTF2H2, GTF2H2B, GTF2H2C, GTF2H2C_2, GTF2IRD2, GTF2IRD2B, GTPBP10, GTPBP4, GTPBP8, GTSE1, GUCY1A2,
GUCY1B1, GUCY2EP, GUK1, GULP1, GUSBP1, GUSBP2, GUSBP3, GUSBP4, GUSBP5, GXYLT1, GYG1, GYG2P1, GYS1, H1-10, H1-10-AS1, H1-4, H19, H2AC13, H2AC20, H2AC21, H2AC6, H2AX, H2AZ2, H3-3A, H3-3B,
H3C11, H3P6, H4C11, H4C12, H4C13, H4C2, H4C4, H4C5, H6PD, HACD1, HACL1, HADHA, HADHB, HAO2, HAPLN2, HARBI1, HARS1, HARS2, HAS2, HAS3, HASPIN, HAUS5, HAUS6, HAUS7, HAX1,
HBEGF, HBQ1, HCAR1, HCG11, HCG25, HCN1, HCN3, HCRTR1, HDAC10, HDAC5, HDAC7, HDDC3, HDLBP, HEATR5A, HEBP2, HECTD1, HECTD2, HECW2, HELQ, HERC5, HERC6, HES3, HEXIM2, HEYL, HIBADH,
HIBCH, HIC1, HIF1AN, HILPDA, HINT1, HINT2, HINT3, HIPK3, HIRIP3, HIVEP3, HLA-L, HLCS, HM13, HMCN1, HMG20A, HMGB3P1, HMGCLL1, HMGCR, HMGN3, HMGN4, HMOX1, HMSD, HMX2, HNF1A-AS1, HNF1B,
HNRNPA0, HNRNPA1L2, HNRNPA2B1, HNRNPDL, HNRNPH1, HNRNPH3, HNRNPK, HNRNPLL, HNRNPU, HNRNPUL1, HOMER1, HOMER3, HOOK2, HOTAIRM1, HOXA10, HOXA5, HOXB5, HOXC10, HOXD10, HPCA, HPCAL1, HPD, HPS1, HPS6, HR,
HRK, HS1BP3, HS3ST1, HS3ST3B1, HSBP1L1, HSD11B2, HSD17B11, HSD17B14, HSD17B6, HSD3B7, HSDL1, HSDL2, HSF2, HSF2BP, HSP90AB1, HSPA2, HSPA4L, HSPB1, HSPH1, HTR1E, HTR7, HTRA2, HUNK, HYAL2, HYAL3,
HYCC1, HYCC2, HYKK, HYOU1, IARS1, IBA57, ICA1L, ICE2, IDE, IDH1, IDH3B, IDH3G, IDS, IDUA, IER2, IER3, IER3IP1, IFI27L2, IFI35, IFI6, IFIH1, IFITM2, IFNAR2, IFNL2, IFNL3,
IFT22, IFT38, IFT46, IFT56, IFT70A, IFT74, IGBP1, IGDCC4, IGF1, IGF2, IGFBP3, IGFBP4, IGFBP5, IGSF10, IGSF11, IGSF9, IKBIP, IKBKB, IKZF3, IL11RA, IL12A, IL12B, IL13RA1, IL15RA, IL17D,
IL18, IL19, IL1RAP, IL1RAPL2, IL20, IL6, IL6R, IL6ST, IL9, ILF2, IMMP2L, IMP3, IMPA1, IMPDH2, INE1, ING5, INGX, INHBE, INKA1, INKA2, INO80B, INO80B-WBP1, INO80D, INO80E, INPP1,
INPP4B, INPP5A, INPP5E, INPP5F, INSIG2, INSL6, INSM2, INSR, INSYN2B, INTS1, INTS12, INTS7, INTS8, INTS9, IPO13, IPO7, IPO9, IQCB1, IQGAP2, IQGAP3, IRAG1-AS1, IRAK1, IRAK2, IRAK4, IRF9,
IRGM, IRS1, ISG20, ISM1, ISOC1, ISY1, ISY1-RAB43, ITFG2, ITGA1, ITGA10, ITGA2, ITGA3, ITGA4, ITGA6, ITGA9, ITGAV, ITGB1BP1, ITGB3, ITLN2, ITM2C, ITPK1, ITPR2, ITPRID2, IVNS1ABP, IZUMO4,
JADE1, JADE3, JAG1, JAG2, JAGN1, JAK2, JDP2, JMJD6, JMY, JPX, JRK, JUP, KANK1, KANSL2, KAT2B, KAT5, KAT6B, KAZALD1, KBTBD2, KCNA2, KCNA4, KCNA7, KCNC1, KCNC3, KCND1,
KCNE1, KCNF1, KCNG3, KCNH1, KCNH4, KCNIP2, KCNJ11, KCNJ6, KCNK5, KCNT1, KCNV1, KCTD11, KCTD12, KCTD17, KCTD18, KCTD19, KCTD20, KCTD3, KCTD6, KCTD8, KDELR1, KDM1A, KDM2A, KDM3B, KDM5A,
KDM5C, KHDC1, KHDC4, KHK, KIAA0040, KIAA0513, KIAA0825, KIAA1143, KIAA1191, KIAA1217, KIAA1328, KIAA1549, KIAA1671, KIAA1958, KIF11, KIF15, KIF18B, KIF1B, KIF20B, KIF21A, KIF22, KIF26A, KIF26B, KIF27, KIF5A,
KIF9-AS1, KIFAP3, KIFBP, KIFC2, KIFC3, KIRREL3-AS3, KISS1R, KITLG, KIZ, KLHDC1, KLHDC2, KLHDC8B, KLHDC9, KLHL12, KLHL22, KLHL24, KLHL27, KLHL3, KLHL30, KLK10, KMO, KMT2B, KMT2E, KMT2E-AS1, KMT5B,
KNL1, KPNA3, KPTN, KRAS, KREMEN2, KRI1, KRIT1, KRR1, KRT15, KRT20, KRT7, KRT8, KRTAP1-1, KRTAP5-5, KRTCAP2, KY, KYNU, LACTB2, LAMA3, LAMB2, LAMC1, LAMC3, LAMTOR1, LAMTOR2, LANCL1,
LAPTM4B, LARP7, LASP1, LATS2, LBX2, LCE3A, LCN10, LCN8, LDAF1, LDB1, LENEP, LENG1, LEO1, LETMD1, LGI3, LGI4, LGR6, LHFPL7, LHX2, LIG3, LIMK2, LIMS1, LIN54, LIN7B, LIN7C,
LINC00102, LINC00229, LINC00240, LINC00254, LINC00323, LINC00324, LINC00460, LINC00466, LINC00467, LINC00473, LINC00475, LINC00482, LINC00518, LINC00891, LINC01433, LINC02389, LITAF, LIX1, LLGL2, LMBR1, LMBR1L, LMBRD1, LMCD1, LMO1, LMTK2,
LOH12CR2, LONP1, LPAR1, LPCAT3, LPCAT4, LPGAT1, LPIN3, LPXN, LRFN2, LRIF1, LRIG2, LRIG3, LRP10, LRP11, LRR1, LRRC10B, LRRC15, LRRC20, LRRC3, LRRC32, LRRC36, LRRC37A3, LRRC42, LRRC46, LRRC49,
LRRC4C, LRRC59, LRRC71, LRRC8C, LRRC8C-DT, LRRFIP2, LRRK1, LRRN3, LRRTM3, LRWD1, LSG1, LSM11, LSM4, LSR, LTBP1, LTBP2, LUC7L2, LXN, LY6K, LYPD6, LYSMD3, LYST, LZIC, LZTR1, LZTS2,
M6PR, MACC1, MACROH2A2, MADCAM1, MADD, MAFA, MAFB, MAFG, MAGEA8, MAGEB2, MAGIX, MALAT1, MALL, MAML2, MAMLD1, MAN2A1, MAN2C1, MANSC1, MAP1LC3C, MAP2, MAP2K1, MAP2K7, MAP3K1, MAP3K10, MAP3K12,
MAP3K15, MAP3K2, MAP3K20, MAP3K5, MAP3K6, MAP4K2, MAP4K4, MAP4K5, MAP6D1, MAP7, MAPK1, MAPK14, MAPK1IP1L, MAPK8IP3, MAPKAPK3, MAPKBP1, MAPT, MARCHF2, MARCHF3, MARCHF5, MARCHF7, MARCHF8, MARCKSL1, MARF1, MARS1,
MARVELD2, MARVELD3, MAST1, MAT1A, MAT2A, MAT2B, MATCAP2, MATK, MATN2, MATR3, MAU2, MB, MBD1, MBD2, MBD5, MBIP, MBLAC2, MBNL3, MBOAT1, MBTPS2, MC1R, MC3R, MCEE, MCFD2, MCIDAS,
MCL1, MCM10, MCM3AP-AS1, MCM4, MCM6, MCM8, MCRS1, MCTP1, MDFIC, MDGA1, MDM2, MDP1, MEAF6, MECR, MED11, MED12L, MED13, MED14, MED17, MED20, MED22, MED23, MED25, MED28, MED29,
MED4, MEF2A, MEF2C, MEF2D, MEGF10, MEGF8, MEIS1, MELK, MELTF, MELTF-AS1, MERTK, MESP1, MESP2, MEST, MESTIT1, MET, METAP1, METAP2, METRN, METTL13, METTL21A, METTL23, METTL2A, METTL2B, METTL4,
METTL5, METTL6, MFAP3, MFAP3L, MFGE8, MFSD11, MGAT2, MGAT5B, MGRN1, MICAL1, MICAL2, MICAL3, MICALL1, MICU1, MICU2, MID2, MIDN, MIEN1, MIF, MIF4GD, MILIP, MIMS1, MINAR1, MINDY2, MINDY3,
MINPP1, MIPEP, MIR100HG, MIR1181, MIR1184-1, MIR1184-2, MIR1184-3, MIR1238, MIR124-3, MIR1243, MIR1245A, MIR1245B, MIR1260B, MIR1281, MIR129-1, MIR130A, MIR1322, MIR1323, MIR138-1, MIR145, MIR148B, MIR150, MIR152, MIR153-1, MIR155HG,
MIR1915, MIR197, MIR202, MIR22, MIR2277, MIR23A, MIR23B, MIR2861, MIR3124, MIR3130-1, MIR3130-2, MIR3131, MIR3155A, MIR3155B, MIR3185, MIR3188, MIR3196, MIR31HG, MIR320B1, MIR330, MIR3613, MIR3615, MIR3648-1, MIR3654, MIR3661,
MIR3663, MIR3714, MIR375, MIR3925, MIR3939, MIR3960, MIR4253, MIR4323, MIR4488, MIR449C, MIR4500HG, MIR4505, MIR4513, MIR4515, MIR4521, MIR4531, MIR4645, MIR4647, MIR4664, MIR4665, MIR4672, MIR4677, MIR4683, MIR4686, MIR4687,
MIR4695, MIR4709, MIR4724, MIR4781, MIR4782, MIR4783, MIR4785, MIR4787, MIR484, MIR503, MIR503HG, MIR548W, MIR567, MIR592, MIR601, MIR614, MIR632, MIR636, MIR638, MIR663A, MIR718, MIR759, MIR762, MIR770, MIS18A,
MIS18BP1, MIX23, MKKS, MKNK2, MKS1, MLEC, MLF2, MLH3, MLLT1, MLLT10P1, MLLT11, MLNR, MLST8, MMAA, MMACHC, MMP10, MNAT1, MND1, MNMIP1, MNS1, MOB1A, MOB1B, MOB2, MOB3A, MOB3B,
MOCS2, MOGS, MON1A, MORC3, MORF4L1, MORF4L2, MORN3, MORN4, MOV10, MPC1, MPHOSPH10, MPI, MPP2, MPPED2, MPV17, MPZL1, MPZL2, MRAS, MREG, MRGPRF, MRM1, MRM2, MRM3, MROCKI, MROH1
